# GO0010458 exit from mitosis

Organism: Mus musculus
Source: miEAA, miRWalk GO mature

microRNAs (2):
- mmu-miR-483-3p
- mmu-miR-9-5p
